Organism: Mus musculus (genes given as human orthologs)
Source: Harmonizome dataset MPO Gene-Phenotype Associations
Set type: phenotype
Association: gene-phenotype associations from phenotyping studies of knockout mice
Measurement: association by various assays depending on phenotype

Genes (44):
ACTB, ACVR2A, AKAP12, CD9, CDKN1C, CFTR, CHST8, COL1A1, CPAP, CSHL1, CYP7B1, DNAJC6, FHL5, FSHR, GHR, GNRH1, GNRHR, INHBA, KISS1, KISS1R, KIT, LHCGR, LHX3, LPIN1, MAGEL2,
MMP14, MTHFR, NCOA3, NHLH2, NOS3, NPR2, NR0B2, NR2F2, NUPR1, OTX1, PTS, RLN1, RPL29, SLC14A1, SMPD3, SP4, UBE2D2, UBE2Q1, VGF

Gene list: abnormal sexual maturation
a delay or a block in the development of the sexual organs at a given age (Mammalian Phenotype Ontology, MP_0001937)
Link: http://www.informatics.jax.org/searches/Phat.cgi?id=MP:0001937
